Esrrb (estrogen related receptor, beta) (part 1 of 4)
Mus musculus, TFLink, small- and large-scale evidence

Targets (11332):
1110004F10Rik, 1600014C23Rik, 1700001J03Rik, 1700001O22Rik, 1700010B08Rik, 1700018B08Rik, 1700020L13Rik, 1700020N01Rik, 1700025B11Rik, 1700028J19Rik, 1700029H14Rik, 1700056E22Rik, 1700064H15Rik, 1700102P08Rik, 1700109H08Rik, 1700122O11Rik, 1810024B03Rik, 1810049J17Rik, 1810062G17Rik, 2010315B03Rik, 2200002D01Rik, 2200002J24Rik, 2210418O10Rik, 2310022A10Rik, 2310033P09Rik,
2310057M21Rik, 2310061I04Rik, 2410137M14Rik, 2610318N02Rik, 2700049A03Rik, 2810021J22Rik, 2810408A11Rik, 2900092C05Rik, 3110001I22Rik, 3110082J24Rik, 3300002I08Rik, 4833439L19Rik, 4921504E06Rik, 4921508M14Rik, 4930408O17Rik, 4930442H23Rik, 4930444P10Rik, 4930470P17Rik, 4930474N05Rik, 4930503L19Rik, 4930507D05Rik, 4930518I15Rik, 4930519G04Rik, 4930519P11Rik, 4930522L14Rik,
4930523C07Rik, 4930524J08Rik, 4930544D05Rik, 4930558K02Rik, 4931429L15Rik, 4933408J17Rik, 4933415A04Rik, 4933421I07Rik, 4933424G06Rik, 4933430I17Rik, 5730507C01Rik, 5730522E02Rik, 5730596B20Rik, 6030452D12Rik, 6430548M08Rik, 6820408C15Rik, 9030612E09Rik, 9030624G23Rik, 9130008F23Rik, 9130213A22Rik, 9130230L23Rik, 9230112D13Rik, 9330159F19Rik, 9430015G10Rik, 9430097D07Rik,
9530068E07Rik, A130057D12Rik, A230052G05Rik, A2m, A330017A19Rik, A4galt, A730049H05Rik, A730061H03Rik, A830005F24Rik, A830031A19Rik, A930002H24Rik, A930004D18Rik, AA474408, AA986860, Aaas, Aacs, Aadat, Aagab, Aak1, Aamp, Aanat, Aars1, Aars2, Aarsd1, Aasdh,
Aasdhppt, Aass, Abat, Abca15, Abca2, Abca4, Abca5, Abca6, Abca7, Abca8b, Abcb10, Abcb1a, Abcb1b, Abcb5, Abcb6, Abcb8, Abcb9, Abcc1, Abcc10, Abcc12, Abcc2, Abcc4, Abcc5, Abcc8, Abcd1,
Abcd2, Abcd3, Abcd4, Abce1, Abcf1, Abcf2, Abcg1, Abcg2, Abcg4, Abhd10, Abhd11, Abhd12, Abhd13, Abhd15, Abhd16a, Abhd16b, Abhd17a, Abhd17b, Abhd18, Abhd2, Abhd3, Abhd4, Abhd5, Abhd6, Abhd8,
Abi1, Abi2, Abi3, Abitram, Abl1, Abl2, Ablim1, Ablim2, Abr, Abracl, Abraxas1, Abraxas2, Abt1, Abtb1, Abtb2, Abtb3, Acaa1a, Acaa2, Acaca, Acacb, Acad11, Acad12, Acad9, Acadm, Acadsb,
Acadvl, Acan, Acap1, Acat1, Acat2, Acat3, Acbd3, Acbd4, Acbd5, Acbd6, Accs, Accsl, Acd, Ace, Acer2, Acer3, Ache, Acin1, Ackr3, Ackr4, Acly, Acnat1, Aco2, Acot1, Acot11,
Acot12, Acot13, Acot4, Acot5, Acot7, Acot8, Acot9, Acox1, Acox3, Acp1, Acp2, Acp3, Acp5, Acp6, Acrbp, Acsf2, Acsf3, Acsl1, Acsl3, Acsl4, Acsl5, Acsl6, Acsm3, Acss1, Acss2,
Acta2, Actb, Actg1, Actg2, Actl6a, Actl6b, Actl7a, Actl7b, Actl9, Actn1, Actn3, Actn4, Actr10, Actr1b, Actr2, Actr5, Actr8, Acvr1, Acvr2a, Acvr2b, Acvrl1, Acy1, Acy3, Acyp1, Acyp2,
Ada, Adam10, Adam11, Adam12, Adam15, Adam17, Adam19, Adam1b, Adam22, Adam32, Adam33, Adam5, Adamts1, Adamts10, Adamts12, Adamts14, Adamts17, Adamts2, Adamts20, Adamts3, Adamts4, Adamts5, Adamts6, Adamts7, Adamts9,
Adamtsl1, Adamtsl4, Adamtsl5, Adap1, Adap2, Adar, Adarb1, Adat1, Adat2, Adck1, Adck2, Adck5, Adcy1, Adcy10, Adcy3, Adcy7, Adcyap1r1, Add1, Add3, Adgb, Adgra2, Adgra3, Adgrb1, Adgrb2, Adgre5,
Adgrf4, Adgrg1, Adgrg2, Adgrg4, Adgrg5, Adgrg6, Adgrg7, Adgrl1, Adgrl2, Adgrl3, Adgrl4, Adh1, Adh6a, Adh7, Adhfe1, Adi1, Adipor1, Adipor2, Adm, Adm2, Adnp, Ado, Adora1, Adora2b, Adpgk,
Adprhl1, Adprm, Adra1d, Adra2b, Adrb2, Adrm1, Adsl, Adss1, Adtrp, Aebp1, Aebp2, Aen, Afap1, Afdn, Aff1, Aff4, Afg1l, Afg2a, Afg3l1, Afg3l2, Afmid, Afp, Aftph, Agap1, Agap2,
Agap3, Agbl2, Agbl3, Agbl4, Agbl5, Agfg1, Agfg2, Aggf1, Agk, Agl, Ago1, Ago2, Ago3, Ago4, Agpat1, Agpat2, Agpat3, Agpat4, Agpat5, Agps, Agrn, Agrp, Agtpbp1, Agtrap, Ahctf1,
Ahcy, Ahcyl1, Ahcyl2, Ahdc1, Ahi1, Ahnak, Ahsa1, Ahsa2, AI854703, AI987944, Aida, Aif1l, Aifm1, Aifm2, Aifm3, Aig1, Aim2, Aip, Aipl1, Aire, Airim, Ajuba, Ak1, Ak2, Ak3,
Ak4, Ak5, Ak6, Ak7, Ak9, Akain1, Akap1, Akap10, Akap11, Akap12, Akap13, Akap5, Akap7, Akap8, Akap9, Akip1, Akirin1, Akirin2, Akr1b1, Akr1b10, Akr1b7, Akr1b8, Akr1c19, Akr1c20, Akt1,
Akt1s1, Akt2, Aktip, Alad, Alas1, Alcam, Aldh16a1, Aldh18a1, Aldh1a1, Aldh1a2, Aldh1a3, Aldh1l1, Aldh1l2, Aldh2, Aldh3a2, Aldh3b1, Aldh4a1, Aldh5a1, Aldh7a1, Aldh8a1, Aldh9a1, Aldoa, Aldoc, Alg1, Alg11,
Alg12, Alg13, Alg14, Alg3, Alg5, Alg8, Alkbh1, Alkbh3, Alkbh4, Alkbh5, Alkbh6, Alkbh7, Alkbh8, Alms1, Alox12, Alox12e, Alox5ap, Aloxe3, Alpk1, Alpk2, Alpk3, Alpl, Als2cl, Alx3, Alx4,
Alyref, Alyref2, Amacr, Ambp, Ambra1, Amd1, Amdhd1, Amdhd2, Amer3, Amfr, Amh, Amhr2, Amigo3, Ammecr1l, Amn, Amotl2, Ampd1, Ampd2, Ampd3, Amph, Amt, Amz2, Anapc1, Anapc11, Anapc5,
Anapc7, Ang, Ang2, Angel2, Angpt1, Angpt2, Angptl1, Angptl2, Angptl4, Angptl7, Ank, Ank1, Ank2, Ank3, Ankfy1, Ankhd1, Ankib1, Ankk1, Ankle2, Ankmy2, Ankrd1, Ankrd10, Ankrd12, Ankrd13a, Ankrd13b,
Ankrd13c, Ankrd13d, Ankrd16, Ankrd17, Ankrd22, Ankrd23, Ankrd24, Ankrd26, Ankrd27, Ankrd29, Ankrd35, Ankrd37, Ankrd39, Ankrd40, Ankrd42, Ankrd44, Ankrd45, Ankrd46, Ankrd50, Ankrd52, Ankrd55, Ankrd6, Ankrd60, Ankrd63, Ankrd9,
Anks1, Anks1b, Anln, Ano1, Ano10, Ano4, Ano6, Ano8, Ano9, Anp32a, Anp32b, Anp32e, Anpep, Antkmt, Antxr1, Anxa1, Anxa11, Anxa2, Anxa2r2, Anxa3, Anxa5, Anxa6, Anxa9, Aoah, Aox1,
Ap1b1, Ap1g1, Ap1g2, Ap1m1, Ap1m2, Ap1s1, Ap1s2, Ap1s3, Ap2a1, Ap2a2, Ap2b1, Ap2m1, Ap2s1, Ap3b1, Ap3b2, Ap3m1, Ap3s2, Ap4b1, Ap4e1, Ap4m1, Ap4s1, Ap5b1, Ap5m1, Ap5s1, Ap5z1,
Apaf1, Apba1, Apba2, Apba3, Apbb1, Apbb1ip, Apbb2, Apbb3, Apc, Apc2, Apcdd1, Apeh, Apela, Apex1, Apex2, Aph1a, Aph1b, Aph1c, Api5, Apip, Aplnr, Aplp2, Apmap, Apoa2, Apobec1,
Apobec3, Apobr, Apoc1, Apoc3, Apod, Apoe, Apoh, Apol6, Apol7a, Apold1, Apom, Apoo, App, Appbp2, Appl1, Appl2, Aptx, Aqp11, Aqp2, Aqp3, Aqp5, Aqp7, Aqp8, Aqp9, Aqr,
Arap1, Arap2, Arb2a, Arc, Areg, Arf1, Arf3, Arf4, Arf6, Arfgap1, Arfgap2, Arfgap3, Arfgef1, Arfgef2, Arfgef3, Arfip1, Arfrp1, Arg1, Arhgap1, Arhgap10, Arhgap11a, Arhgap12, Arhgap17, Arhgap18, Arhgap19,
Arhgap20, Arhgap21, Arhgap22, Arhgap23, Arhgap24, Arhgap26, Arhgap27, Arhgap28, Arhgap29, Arhgap31, Arhgap32, Arhgap36, Arhgap39, Arhgap42, Arhgap44, Arhgap45, Arhgap6, Arhgap8, Arhgap9, Arhgdia, Arhgef1, Arhgef10l, Arhgef11, Arhgef12, Arhgef15,
Arhgef16, Arhgef17, Arhgef19, Arhgef2, Arhgef25, Arhgef28, Arhgef37, Arhgef38, Arhgef39, Arhgef4, Arhgef40, Arhgef5, Arhgef6, Arhgef7, Arhgef9, Arid1a, Arid1b, Arid3b, Arid3c, Arid4a, Arid4b, Arid5a, Arih1, Arih2, Ark2c,
Ark2n, Arl10, Arl14ep, Arl15, Arl16, Arl2, Arl2bp, Arl4a, Arl4c, Arl4d, Arl5b, Arl5c, Arl6, Arl6ip6, Armc1, Armc10, Armc12, Armc3, Armc6, Armc7, Armc8, Armc9, Armcx1, Armcx2, Armcx5,
Armh1, Armh3, Armh4, Arnt, Arpc1a, Arpc1b, Arpc2, Arpc3, Arpc4, Arpc5, Arpin, Arpp19, Arpp21, Arrb1, Arrb2, Arrdc1, Arrdc3, Arrdc5, Arsa, Arsb, Arsg, Arsk, Art3, Art4, Art5,
Arv1, Arvcf, Arx, As3mt, Asah1, Asap1, Asap2, Asb1, Asb13, Asb15, Asb16, Asb3, Asb6, Asb7, Asb8, Ascc2, Ascc3, Ascl2, Asgr1, Ash1l, Ash2l, Asl, Asns, Asnsd1, Aspa,
Aspdh, Aspg, Asphd1, Asphd2, Aspm, Aspscr1, Asrgl1, Ass1, Aste1, Astl, Astn1, Astn2, Asxl1, Asxl3, Asz1, Atad2, Atad2b, Atad3a, Atat1, Atcay, Ate1, Atf1, Atf3, Atf4, Atf5,
Atf6, Atf6b, Atf7ip, Atf7ip2, Atg10, Atg13, Atg16l1, Atg16l2, Atg2a, Atg2b, Atg3, Atg4b, Atg4d, Atg5, Atg9a, Atg9b, Atic, Atl2, Atl3, Atm, Atmin, Atn1, Atoh1, Atosa, Atosb,
Atox1, Atp10a, Atp10d, Atp11b, Atp11c, Atp12a, Atp13a1, Atp13a2, Atp13a3, Atp13a4, Atp1b1, Atp1b3, Atp23, Atp2a2, Atp2a3, Atp2b2, Atp2b4, Atp2c1, Atp2c2, Atp4a, Atp5f1a, Atp5f1b, Atp5f1c, Atp5f1d, Atp5f1e,
Atp5if1, Atp5mc1, Atp5mc2, Atp5mc3, Atp5me, Atp5mf, Atp5mg, Atp5mj, Atp5mk, Atp5pb, Atp5pd, Atp5pf, Atp5po, Atp6ap1, Atp6ap2, Atp6v0a1, Atp6v0a2, Atp6v0a4, Atp6v0b, Atp6v0c, Atp6v0d1, Atp6v1a, Atp6v1c2, Atp6v1d, Atp6v1e1,
Atp6v1f, Atp6v1g1, Atp6v1g2, Atp6v1g3, Atp6v1h, Atp7a, Atp7b, Atp8a1, Atp8a2, Atp8b1, Atp8b2, Atp8b3, Atp9a, Atpaf1, Atpsckmt, Atr, Atraid, Atrip, Atrn, Atrnl1, Atrx, Atxn1, Atxn10, Atxn1l, Atxn2,
Atxn2l, Atxn3, Atxn7, Atxn7l1, Atxn7l2, Atxn7l3, Atxn7l3b, AU015836, AU018091, AU040320, AU041133, Auh, Aunip, Aurka, Aurkaip1, Aurkb, Auts2, Aven, Avil, Avl9, Avpi1, Avpr1a, Avpr1b, AW146154, AW554918,
Axdnd1, Axin1, Axin2, Axl, AY074887, AY761185, Aym1, Azi2, Azin1, Azin2, B230104I21Rik, B230217C12Rik, B230307C23Rik, B2m, B3galnt2, B3galt1, B3galt4, B3galt5, B3galt6, B3gat3, B3glct, B3gnt2, B3gnt3, B3gnt5, B3gnt7,
B430203G13Rik, B4galnt1, B4galnt2, B4galnt3, B4galt1, B4galt2, B4galt3, B4galt4, B4galt5, B4galt6, B4galt7, B4gat1, B930094E09Rik, B9d1, B9d2, Babam2, Bacc1, Bace2, Bach1, Bach2, Bad, Bag1, Bag3, Bag4, Bag5,
Bag6, Bahcc1, Bahd1, Baiap2, Baiap2l2, Baiap3, Banf1, Banp, Bard1, Barhl1, Barx1, Basp1, Batf, Batf3, Bax, Baz1a, Baz1b, Baz2a, Baz2b, BB014433, Bbc3, Bbof1, Bbs10, Bbs2, Bbs4,
Bbs5, Bbx, BC016579, BC024978, BC025920, BC030500, BC034090, BC048679, BC049762, BC051142, Bcam, Bcan, Bcap29, Bcap31, Bcar3, Bcas1, Bcas3, Bcat1, Bcat2, Bche, Bckdhb, Bcl10, Bcl11a, Bcl11b, Bcl2l1,
Bcl2l10, Bcl2l11, Bcl2l12, Bcl2l13, Bcl2l14, Bcl3, Bcl7a, Bcl7b, Bcl7c, Bcl9, Bcl9l, Bclaf1, Bclaf3, Bco1, Bcor, Bcorl1, Bcr, Bcs1l, Bdh1, Bdnf, Bdp1, Becn1, Begain, Bend4, Bend5,
Bend7, Bet1, Bfar, Bhlha15, Bhlhb9, Bhlhe41, Bhmt, Bicd1, Bicdl1, Bicdl2, Bicral, Bik, Bin1, Bin3, Birc2, Birc3, Birc5, Birc6, Birc7, Bivm, Blcap, Blm, Blmh, Blnk, Bloc1s1,
Bloc1s2, Bloc1s5, Bloc1s6, Bltp1, Bltp3a, Blvra, Blvrb, Blzf1, Bmal1, Bmal2, Bmf, Bmi1, Bmp15, Bmp2k, Bmp6, Bmp7, Bmp8a, Bmper, Bmpr1a, Bmpr1b, Bmpr2, Bms1, Bnc1, Bnc2, Bnip1,
Bnip2, Bnip3, Boc, Bod1, Bod1l, Bok, Bola1, Bola2, Bola3, Boll, Borcs5, Borcs6, Borcs7, Bphl, Bpifb5, Bpnt1, Bpnt2, Bptf, Braf, Brap, Brat1, Brca1, Brca2, Brcc3, Brd1,
Brd10, Brd2, Brd3, Brd4, Brd7, Brd8, Brd9, Brdt, Brf1, Bri3, Bri3bp, Brip1, Brix1, Brk1, Brme1, Brms1, Brms1l, Brox, Brpf1, Brsk1, Brsk2, Brwd1, Brwd3, Bscl2, Bsdc1,
Bsg, Bsn, Bsnd, Bspry, Bst1, Btaf1, Btbd1, Btbd16, Btbd19, Btbd2, Btbd6, Btbd8, Btbd9, Btc, Btf3, Btf3l4, Btg2, Btg3, Btla, Btnl1, Btnl10, Btnl9, Bub1, Bub3, Bud13,
Bud23, Bzw2, C130032M10Rik, C130073F10Rik, C1galt1, C1galt1c1, C1qbp, C1ql1, C1qtnf12, C1qtnf2, C1qtnf3, C1qtnf4, C1qtnf5, C1qtnf6, C1ra, C1rb, C1rl, C2cd2l, C2cd3, C2cd4c, C2cd5, C3ar1, C5ar2, C730034F03Rik, C8g,
C9, Ca13, Ca14, Ca2, Ca3, Ca5a, Ca6, Ca7, Ca8, Caap1, Cab39, Cabcoco1, Cabin1, Cables1, Cables2, Cabp1, Cabp7, Cabyr, Cacfd1, Cachd1, Cacna1a, Cacna1b, Cacna1c, Cacna1d, Cacna1g,
Cacna1h, Cacna1i, Cacna1s, Cacna2d1, Cacna2d2, Cacna2d3, Cacna2d4, Cacnb1, Cacnb2, Cacnb3, Cacnb4, Cacng2, Cacng3, Cacng5, Cactin, Cacul1, Cacybp, Cad, Cadm1, Cadm2, Cadm4, Cadps, Cadps2, Cage1, Calb1,
Calb2, Calca, Calcoco1, Calcoco2, Cald1, Calhm5, Calhm6, Calm1, Calm2, Calm3, Calml4, Caln1, Calr, Calr3, Calr4, Calu, Camk1, Camk1d, Camk2a, Camk2b, Camk2d, Camk2g, Camk2n1, Camkk2, Camkmt,
Camkv, Camsap1, Camsap2, Camsap3, Camta1, Cand1, Cand2, Cant1, Canx, Cap1, Capn1, Capn10, Capn15, Capn2, Capn3, Capn5, Capn6, Capn9, Capns1, Caprin1, Caprin2, Caps2, Capza1, Capza2, Capzb,
Card10, Card11, Card19, Carhsp1, Carinh, Carmil1, Carmil2, Carmil3, Carnmt1, Cars1, Cartpt, Casc3, Casd1, Cask, Caskin2, Casp12, Casp2, Casp6, Casp8, Casp8ap2, Casp9, Casq1, Casq2, Casr, Cass4,
Castor1, Casz1, Cat, Catip, Catsper2, Catspere2, Catsperg1, Catsperg2, Cav1, Cav2, Cav3, Cavin1, Cavin2, Cavin3, Cbarp, Cbfa2t2, Cbfb, Cbl, Cblb, Cblc, Cbll1, Cbln3, Cbln4, Cbr3, Cbs,
Cbx1, Cbx2, Cbx5, Cbx6, Cbx7, Cby1, Cby3, Cc2d1a, Cc2d1b, Cc2d2a, Ccar1, Ccar2, Ccbe1, Ccdc102a, Ccdc107, Ccdc110, Ccdc117, Ccdc12, Ccdc120, Ccdc121, Ccdc121rt2, Ccdc125, Ccdc126, Ccdc127, Ccdc13,
Ccdc134, Ccdc136, Ccdc137, Ccdc14, Ccdc141, Ccdc146, Ccdc15, Ccdc150, Ccdc157, Ccdc158, Ccdc159, Ccdc160, Ccdc162, Ccdc163, Ccdc166, Ccdc170, Ccdc171, Ccdc174, Ccdc18, Ccdc180, Ccdc181, Ccdc182, Ccdc186, Ccdc190, Ccdc191,
Ccdc196, Ccdc28a, Ccdc28b, Ccdc3, Ccdc30, Ccdc33, Ccdc34, Ccdc38, Ccdc40, Ccdc42, Ccdc47, Ccdc50, Ccdc51, Ccdc57, Ccdc59, Ccdc61, Ccdc62, Ccdc63, Ccdc66, Ccdc68, Ccdc69, Ccdc71l, Ccdc73, Ccdc74a, Ccdc77,
Ccdc78, Ccdc8, Ccdc80, Ccdc82, Ccdc83, Ccdc85b, Ccdc87, Ccdc88a, Ccdc88c, Ccdc9, Ccdc90b, Ccdc92, Ccdc92b, Ccdc93, Ccdc97, Cchcr1, Ccin, Ccl17, Ccl20, Ccl25, Ccl27a, Ccl5, Ccl6, Ccl8, Ccm2,
Ccm2l, Ccn1, Ccn2, Ccn3, Ccn4, Ccn5, Ccna1, Ccna2, Ccnb1, Ccnb1ip1, Ccnc, Ccnd1, Ccnd2, Ccnd3, Ccne1, Ccne2, Ccnf, Ccng1, Ccng2, Ccnh, Ccni, Ccnj, Ccnjl, Ccnl1, Ccnl2,
Ccnt1, Ccnt2, Ccnyl1, Ccpg1, Ccr6, Ccr9, Ccs, Ccsap, Ccser1, Ccser2, Cct3, Cct4, Cct5, Cct7, Cct8, Ccz1, Cd109, Cd14, Cd151, Cd164, Cd164l2, Cd180, Cd1d1, Cd1d2, Cd2,
Cd200r1, Cd209f, Cd22, Cd244a, Cd248, Cd2ap, Cd2bp2, Cd300c, Cd300ld3, Cd300lf, Cd320, Cd34, Cd36, Cd37, Cd38, Cd3d, Cd3g, Cd44, Cd55, Cd59b, Cd6, Cd63, Cd68, Cd79b, Cd80,
Cd81, Cd82, Cd83, Cd9, Cd96, Cd99l2, Cda, Cdadc1, Cdan1, Cdc123, Cdc14a, Cdc14b, Cdc16, Cdc20, Cdc23, Cdc25a, Cdc25b, Cdc26, Cdc34, Cdc37, Cdc37l1, Cdc40, Cdc42, Cdc42bpa, Cdc42bpb,
Cdc42bpg, Cdc42ep1, Cdc42ep2, Cdc42ep3, Cdc42ep4, Cdc42se1, Cdc42se2, Cdc45, Cdc6, Cdc7, Cdc73, Cdca2, Cdca3, Cdca4, Cdca5, Cdca7, Cdh1, Cdh10, Cdh13, Cdh17, Cdh19, Cdh2, Cdh20, Cdh22, Cdh23,
Cdh24, Cdh26, Cdh3, Cdh4, Cdh6, Cdh7, Cdhr1, Cdhr18, Cdhr4, Cdhr5, Cdin1, Cdip1, Cdipt, Cdiptos, Cdk1, Cdk11b, Cdk12, Cdk13, Cdk14, Cdk15, Cdk16, Cdk17, Cdk18, Cdk19, Cdk2,
Cdk2ap1, Cdk2ap2, Cdk4, Cdk5r1, Cdk5rap2, Cdk5rap3, Cdk6, Cdk8, Cdk9, Cdkal1, Cdkl2, Cdkl3, Cdkl5, Cdkn1a, Cdkn1b, Cdkn1c, Cdkn2aip, Cdkn2b, Cdkn3, Cdnf, Cdon, Cdpf1, Cdr2, Cdr2l, Cdrt4,
Cds1, Cds2, Cdsn, Cdv3, Cdx1, Cdx2, Cdx4, Cdyl, Ceacam13, Ceacam2, Cebpa, Cebpb, Cebpd, Cebpz, Cebpzos, Cecr2, Cel, Cela2a, Celf2, Celf3, Celf5, Celf6, Celsr1, Celsr2, Celsr3,
Cemip, Cemip2, Cenatac, Cend1, Cenpa, Cenpb, Cenpc1, Cenpe, Cenpf, Cenpi, Cenpl, Cenpm, Cenpn, Cenpp, Cenpq, Cenps, Cenpt, Cenpu, Cenpv, Cenpw, Cep104, Cep112, Cep120, Cep126, Cep128,
Cep131, Cep135, Cep152, Cep164, Cep170, Cep170b, Cep19, Cep250, Cep295nl, Cep350, Cep41, Cep43, Cep44, Cep55, Cep57, Cep57l1, Cep63, Cep68, Cep70, Cep72, Cep83, Cep85, Cep89, Cept1, Cercam,
Cerk, Cerkl, Cers2, Cers6, Cetn2, Cetn4, Cfap100, Cfap119, Cfap126, Cfap144, Cfap157, Cfap161, Cfap184, Cfap20, Cfap206, Cfap210, Cfap221, Cfap251, Cfap263, Cfap298, Cfap299, Cfap300, Cfap410, Cfap44, Cfap45,
Cfap46, Cfap52, Cfap53, Cfap54, Cfap57, Cfap58, Cfap61, Cfap69, Cfap70, Cfap73, Cfap74, Cfap77, Cfap97, Cfap97d1, Cfb, Cfl1, Cfl2, Cflar, Cgn, Cgrrf1, Ch25h, Chac2, Chad, Chaf1b, Chchd1,
Chchd10, Chchd2, Chchd2l2, Chchd4, Chchd5, Chchd7, Chd1, Chd2, Chd3, Chd5, Chd6, Chd7, Chd8, Chd9, Chek1, Chek2, Chia1, Chic1, Chic2, Chid1, Chit1, Chka, Chkb, Chl1, Chmp1a,
Chmp2a, Chmp2b, Chmp3, Chmp4b, Chmp5, Chmp6, Chmp7, Chn1, Chn2, Chordc1, Chp1, Chp2, Chpf, Chpf2, Chpt1, Chrdl2, Chrm3, Chrna4, Chrna6, Chrna9, Chrnb1, Chrnb2, Chst11, Chst13, Chst14,
Chst15, Chst2, Chst3, Chst5, Chst9, Chsy1, Chsy3, Chtf18, Chuk, Churc1, Ciao1, Ciao2a, Ciao2b, Ciao3, Ciapin1, Ciart, Cib1, Cib2, Cibar1, Cibar2, Cic, Cidea, Cideb, Cilp2, Cimap1a,
Cimap1d, Cimap2, Cimap3, Cimip2a, Cimip2b, Cimip3, Cimip4, Cinp, Cipc, Cirbp, Cirsr, Cisd2, Cisd3, Cish, Cit, Cited1, Cited2, Cited4, Ciz1, Ckap2l, Ckap5, Ckb, Ckmt1, Ckmt2, Cks1b,
Clasp1, Clasrp, Clca1, Clca3a1, Clcc1, Clcf1, Clcn2, Clcn3, Clcn4, Clcn5, Clcn7, Clcnka, Clcnkb, Cldn15, Cldn23, Cldn3, Cldn4, Cldn7, Clec12a, Clec12b, Clec16a, Clec18a, Clec1a, Clec2d, Clec2h,
Clec4a2, Clec4g, Clgn, Clhc1, Clic1, Clic3, Clic4, Clic5, Clip1, Clip2, Clip3, Clk1, Clk4, Clmn, Cln3, Cln5, Cln8, Clns1a, Clock, Clp1, Clpb, Clpp, Clps, Clpsl2, Clptm1,
Clptm1l, Clpx, Clspn, Clstn1, Clstn2, Clstn3, Clta, Cltb, Cltc, Clu, Cluh, Clvs2, Clybl, Cmah, Cmc1, Cmc2, Cmc4, Cmip, Cmklr1, Cmklr2, Cmpk1, Cmss1, Cmtm1, Cmtm3, Cmtm6,
Cmtm7, Cmtr1, Cmtr2, CN725425, Cnbd2, Cnbp, Cndp2, Cnep1r1, Cnih1, Cnih3, Cnih4, Cnksr3, Cnmd, Cnn2, Cnn3, Cnnm1, Cnnm2, Cnnm3, Cnnm4, Cnot1, Cnot10, Cnot11, Cnot12, Cnot2, Cnot4,
Cnot6, Cnot6l, Cnot9, Cnp, Cnppd1, Cnpy1, Cnpy2, Cnpy3, Cnr1, Cnr2, Cnst, Cntd1, Cntfr, Cntln, Cntn1, Cntn4, Cntnap4, Cntnap5a, Cntnap5c, Cntrl, Cntrob, Coa3, Coa4, Coa5, Coa7,
Coa8, Coasy, Cobl, Cobll1, Coch, Cog1, Cog2, Cog4, Cog5, Cog6, Cog7, Coil, Col11a1, Col11a2, Col12a1, Col13a1, Col14a1, Col16a1, Col1a1, Col1a2, Col20a1, Col22a1, Col23a1, Col26a1, Col27a1,
Col28a1, Col2a1, Col4a2, Col4a4, Col5a1, Col5a2, Col5a3, Col6a1, Col6a4, Col7a1, Col8a2, Col9a2, Col9a3, Colgalt1, Commd1, Commd10, Commd2, Commd3, Commd5, Commd6, Commd7, Commd8, Comt, Comtd1, Copa,
Copb1, Copb2, Cope, Copg1, Cops3, Cops6, Cops7a, Cops7b, Cops8, Cops9, Copz1, Coq10a, Coq10b, Coq2, Coq4, Coq5, Coq6, Coq8a, Coq8b, Coq9, Coro1a, Coro1b, Coro1c, Coro2a, Coro2b,
Coro6, Coro7, Cotl1, Cox14, Cox15, Cox16, Cox17, Cox18, Cox19, Cox20, Cox4i1, Cox4i2, Cox5a, Cox5b, Cox5b-ps, Cox6a1, Cox6a2, Cox6b1, Cox6b2, Cox6c, Cox7a1, Cox7a2, Cox7b, Cox7c, Cox8a,
Coxfa4, Coxfa4l2, Coxfa4l3, Cp, Cpa2, Cpa4, Cpap, Cpb1, Cpe, Cpeb2, Cpeb3, Cped1, Cplx1, Cplx3, Cplx4, Cpm, Cpn2, Cpne1, Cpne2, Cpne3, Cpne7, Cpne8, Cpne9, Cpox, Cpped1,
Cpq, Cpsf1, Cpsf2, Cpsf3, Cpsf4, Cpsf4l, Cpsf6, Cpsf7, Cpt1a, Cpt1b, Cpt1c, Cpt2, Cptp, Cr1l, Cr2, Crabp2, Cracd, Cracr2b, Crat, Crb2, Crb3, Crbn, Crcp, Crct1, Creb1,
Creb3, Creb3l1, Creb3l2, Creb3l3, Creb5, Crebl2, Crebrf, Crebzf, Creg1, Creld1, Creld2, Crem, Crhr2, Crim1, Crip1, Crip2, Cript, Cripto, Crispld2, Crkl, Crlf2, Crlf3, Crls1, Crmp1, Crnkl1,
Crocc, Crocc2, Crot, Crppa, Crtam, Crtc1, Crtc2, Crtc3, Crxos, Cry1, Cry2, Cryab, Cryba2, Cryba4, Crybg1, Crybg2, Cryga, Cryge, Crygn, Crygs, Cryl1, Crym, Cryz, Cryzl1, Cs,
Csdc2, Cse1l, Csf1, Csf1r, Csf2rb, Csf3, Csf3r, Csgalnact1, Csk, Csn1s2a, Csn3, Csnk1a1, Csnk1d, Csnk1e, Csnk1g2, Csnk1g3, Csnk2a1, Csnk2b, Cspg4, Cspp1, Csrnp3, Csrp1, Csrp2, Cst3, Cst8,
Cstad, Cstb, Cstdc1, Cstdc2, Cstf1, Ct47, Ctbp1, Ctbp2, Ctc1, Ctcf, Ctcfl, Ctdnep1, Ctdp1, Ctdsp1, Ctdsp2, Ctdspl, Ctdspl2, Ctf1, Cth, Cthrc1, Ctnna1, Ctnna2, Ctnna3, Ctnnal1, Ctnnb1,
Ctnnbip1, Ctnnbl1, Ctnnd1, Ctns, Ctps2, Ctr9, Ctsa, Ctsc, Ctsd, Ctsf, Ctsh, Ctsk, Ctsl, Ctsz, Cttn, Cttnbp2nl, Ctu1, Ctxn2, Ctxnd2, Cuedc1, Cuedc2, Cul1, Cul2, Cul3, Cul4a,
Cul4b, Cul7, Cul9, Cuta, Cutc, Cux1, Cux2, Cwc15, Cwc25, Cwc27, Cwf19l1, Cwh43, Cx3cl1, Cxadr, Cxcl1, Cxcl10, Cxcl11, Cxcl12, Cxcl14, Cxcl16, Cxcl17, Cxcl3, Cxcl5, Cxcr3, Cxcr4,
Cxxc4, Cyb561, Cyb561a3, Cyb5a, Cyb5b, Cyb5d2, Cyb5r1, Cyb5r2, Cyb5r3, Cyb5r4, Cyb5rl, Cyba, Cybb, Cybc1, Cycs, Cyfip1, Cyfip2, Cyhr1, Cyp11a1, Cyp1a1, Cyp1b1, Cyp24a1, Cyp27a1, Cyp2b10, Cyp2b23,
Cyp2d22, Cyp2j9, Cyp2s1, Cyp2t4, Cyp2u1, Cyp39a1, Cyp4f13, Cyp4f16, Cyp4f17, Cyp51, Cyp7b1, Cyren, Cyria, Cyrib, Cys1, Cysrt1, Cystm1, Cyth1, Cyth2, Cyth3, Cyth4, Cytip, Cyyr1, D130052B06Rik, D16Ertd472e,
D17H6S53E, D2hgdh, D3Ertd751e, D430019H16Rik, D430041D05Rik, D5Ertd579e, D630036H23Rik, D630039A03Rik, D7Ertd443e, D8Ertd738e, D930020B18Rik, D930048N14Rik, Daam1, Dab2, Dab2ip, Dach1, Dach2, Dact1, Dact2, Dact3, Dad1, Dag1, Dagla, Daglb, Dalrd3,
Dap, Dap3, Dapk1, Dapk3, Dapp1, Dars1, Dars2, Daxx, Dazap1, Dbf4, Dbi, Dbil5, Dbn1, Dbp, Dbt, Dbx1, Dcaf10, Dcaf11, Dcaf12, Dcaf13, Dcaf17, Dcaf6, Dcaf7, Dcaf8, Dcakd,
Dcbld2, Dcdc2a, Dcdc2b, Dchs1, Dclk1, Dclk2, Dclre1a, Dclre1b, Dclre1c, Dcn, Dcp1a, Dcp1b, Dcph1, Dcps, Dctd, Dctn1, Dctn3, Dctn4, Dctn5, Dctn6, Dctpp1, Dcun1d1, Dcun1d3, Dcun1d4, Dcun1d5,
Dcxr, Ddah1, Ddah2, Ddb1, Ddb2, Ddc, Ddhd1, Ddhd2, Ddias, Ddit3, Ddit4, Ddit4l, Ddr1, Ddr2, Ddrgk1, Ddt, Ddx1, Ddx18, Ddx19a, Ddx20, Ddx21, Ddx23, Ddx24, Ddx25, Ddx27,
Ddx28, Ddx31, Ddx39a, Ddx39b, Ddx41, Ddx42, Ddx47, Ddx49, Ddx54, Ddx55, Ddx56, Ddx59, Ddx6, Ddx60, Decr1, Dedd, Dedd2, Def6, Def8, Defb1, Defb28, Defb30, Defb36, Defb42, Defb45,
Defb9, Degs1, Degs1l, Dek, Dele1, Dennd10, Dennd11, Dennd1b, Dennd1c, Dennd2a, Dennd2b, Dennd2c, Dennd2d, Dennd3, Dennd4a, Dennd4b, Dennd4c, Dennd5b, Dennd6b, Denr, Depdc5, Depdc7, Dera, Derl2, Derl3,
Des, Desi1, Desi2, Det1, Deup1, Dexi, Dffb, Dgat1, Dgat2, Dgcr2, Dgcr6, Dgcr8, Dgka, Dgkb, Dgkd, Dgke, Dgkq, Dgkz, Dglucy, Dguok, Dhcr24, Dhcr7, Dhdds, Dhdh, Dhfr,
Dhodh, Dhps, Dhrs1, Dhrs11, Dhrs13, Dhrs2, Dhrs7b, Dhtkd1, Dhx15, Dhx16, Dhx29, Dhx30, Dhx32, Dhx34, Dhx35, Dhx37, Dhx38, Dhx40, Dhx57, Dhx58, Dhx8, Dhx9, Diaph1, Diaph2, Diaph3,
Dido1, Dio1, Dip2a, Dip2b, Dip2c, Dipk1a, Dipk1b, Dipk2a, Dis3, Dis3l2, Disc1, Disp1, Disp2, Dixdc1, Dkc1, Dkk2, Dkk4, Dkkl1, Dlat, Dlc1, Dld, Dleu7, Dlg1, Dlg3, Dlg4,
Dlg5, Dlgap4, Dlgap5, Dll1, Dll3, Dll4, Dlst, Dlx1, Dlx6, Dmac2, Dmbx1, Dmc1, Dmd, Dmgdh, Dmkn, Dmpk, Dmrt3, Dmrtb1, Dmtf1, Dmwd, Dmxl1, Dmxl2, Dna2, Dnaaf1, Dnaaf10,
Dnaaf11, Dnaaf19, Dnaaf2, Dnaaf5, Dnaaf6, Dnah1, Dnah14, Dnah17, Dnah6, Dnah7b, Dnah9, Dnai1, Dnai2, Dnai3, Dnai4, Dnai7, Dnaja1, Dnaja2, Dnaja3, Dnajb1, Dnajb12, Dnajb13, Dnajb14, Dnajb3, Dnajb4,
Dnajb5, Dnajb6, Dnajb9, Dnajc1, Dnajc10, Dnajc11, Dnajc12, Dnajc13, Dnajc14, Dnajc15, Dnajc16, Dnajc17, Dnajc19, Dnajc21, Dnajc22, Dnajc24, Dnajc25, Dnajc27, Dnajc28, Dnajc30, Dnajc4, Dnajc5, Dnajc6, Dnajc7, Dnajc8,
Dnajc9, Dnal4, Dnali1, Dnase1, Dnase2a, Dnd1, Dner, Dnhd1, Dnm2, Dnm3, Dnmbp, Dnmt1, Dnmt3a, Dnmt3l, Dnpep, Doc2a, Dock7, Dock9, Dohh, Dok2, Dok3, Dok4, Dok5, Dok7, Dolk,
Dolpp1, Donson, Dop1a, Dop1b, Dot1l, Dpagt1, Dpcd, Dpep1, Dpf1, Dpf2, Dpf3, Dph2, Dph3, Dph5, Dph6, Dph7, Dpm1, Dpm3, Dpp4, Dpp6, Dpp7, Dpp8, Dpp9, Dppa1, Dppa2,
Dppa5a, Dpy19l1, Dpy19l2, Dpy19l3, Dpy19l4, Dpy30, Dpysl3, Dpysl4, Dpysl5, Dr1, Dram1, Dram2, Drap1, Draxin, Drc10, Drc11l, Drc3, Drc7, Drc8, Drg2, Dscc1, Dsg2, Dsn1, Dst, Dstyk,
Dtd1, Dtd2, Dtnb, Dtnbp1, Dtx1, Dtx2, Dtx3, Dtx3l, Dtx4, Dtymk, Duox2, Duoxa1, Duoxa2, Dus1l, Dus2, Dus3l, Dusp1, Dusp10, Dusp11, Dusp12, Dusp13, Dusp14, Dusp15, Dusp16, Dusp18
